Structure: ventral neuroectoderm lateral zone
Species: Drosophila melanogaster
Database: Alliance of Genome Resources curated wild-type expression
Description: A 2-3 cell wide mitotic domain of cells in the ventral neuroectoderm that divide approximately synchronously during late stage 8 to early stage 9 and that extends medially from the lateral edge of the ventral neuroectoderm (FBbt:00001061).
Identifier: FBbt:00015558
Synonyms: lateral ventral neuroectoderm; lVN; ventral neurectoderm lateral zone
Parent terms: is a mitotic domain; part of ventral neuroectoderm
Child terms with annotated genes: ventral neuroectoderm intermediate zone 1 (1)

Genes expressed here (4):
- rho (rhomboid): (embryonic stage 6, in situ reporter) PMID:7958860; (embryonic stage 7, in situ reporter) PMID:7958860; 2 more
- SoxN (SoxNeuro): (embryonic stage 6, immunohistochemistry) PMID:10781960; (embryonic stage 4, RNA in situ) PMID:10781960; 6 more
- pnt (pointed): (embryonic stage, RNA in situ) PMID:8223245
- Meltrin (meltrin): (embryonic stage 6, RNA in situ) PMID:20705134

Further genes annotated to more specific terms (1):
- stg (string)
